Organism: Bos taurus
Source: Gene Ontology annotations
Aspect: molecular function
Evidence codes: IBA biological aspect of ancestor; IEA electronic annotation

Genes annotated directly (1):
- SLC25A32 (solute carrier family 25 member 32): enables, IBA; IEA

GO term: FAD transmembrane transporter activity
Enables the directed movement of flavin-adenine dinucleotide (FAD) from one side of a membrane to the other. FAD forms the coenzyme of the prosthetic group of various flavoprotein oxidoreductase enzymes, in which it functions as an electron acceptor by being reversibly converted to its reduced form.
Identifier: GO:0015230
Synonyms: flavin adenine dinucleotide transmembrane transporter activity; flavin-adenine dinucleotide transmembrane transporter activity
Parent terms: is a nucleotide transmembrane transporter activity
